congenital disorder of glycosylation type IIn
Homo sapiens, Alliance of Genome Resources disease annotations

A congenital disorder of glycosylation type II that has material basis in an autosomal recessive mutation of the SLC39A8 gene on chromosome 4q24.

Identifier: DOID:0070266
Synonyms: carbohydrate deficient glycoprotein syndrome type IIn; CDG2N; CDG IIn; CDGIIn; CDG syndrome type IIn; congenital disorder of glycosylation type 2N
Parent terms: is a congenital disorder of glycosylation type II; is a autosomal recessive disease
Evidence codes: IAGP association of genotype and phenotype

Associated genes (1):
- SLC39A8 (solute carrier family 39 member 8): implicated, IAGP
